microRNA set: lysosome (GO:0005764) (part 2 of 2)
Species: Homo sapiens
Database: miEAA, GO Annotations indirect mature

microRNAs, continued:
hsa-miR-4251, hsa-miR-4537, hsa-miR-6802-5p, hsa-miR-1262, hsa-miR-1265, hsa-miR-299-3p, hsa-miR-548a-3p, hsa-miR-2114-3p, hsa-miR-4642, hsa-miR-92b-3p, hsa-miR-106b-3p, hsa-miR-7-1-3p, hsa-miR-3190-5p, hsa-miR-1252-3p, hsa-miR-3974, hsa-miR-330-3p, hsa-miR-26a-1-3p, hsa-miR-941, hsa-miR-6854-5p, hsa-miR-4999-3p, hsa-miR-4452, hsa-miR-4737, hsa-miR-1253, hsa-miR-6758-5p, hsa-miR-515-5p,
hsa-miR-224-5p, hsa-miR-8087, hsa-miR-485-3p, hsa-miR-628-3p, hsa-miR-1324, hsa-miR-4798-5p, hsa-miR-640, hsa-miR-6728-3p, hsa-miR-6077, hsa-miR-532-3p, hsa-miR-526a-5p, hsa-miR-4680-3p, hsa-miR-1252-5p, hsa-miR-33a-5p, hsa-miR-21-5p, hsa-miR-3944-5p, hsa-miR-5195-5p, hsa-miR-6804-3p, hsa-miR-4760-5p, hsa-miR-8056, hsa-miR-584-3p, hsa-miR-6829-5p, hsa-miR-26b-5p, hsa-miR-6846-5p, hsa-miR-6873-5p,
hsa-miR-802, hsa-miR-3651, hsa-miR-4775, hsa-miR-593-3p, hsa-miR-670-5p, hsa-miR-4708-3p, hsa-miR-3940-3p, hsa-miR-1321, hsa-miR-4681, hsa-miR-3661, hsa-miR-6873-3p, hsa-miR-1258, hsa-miR-4465, hsa-miR-4669, hsa-miR-6787-3p, hsa-miR-6892-3p, hsa-miR-548n, hsa-miR-937-5p, hsa-miR-4713-5p, hsa-miR-765, hsa-miR-6890-3p, hsa-miR-3943, hsa-miR-6074, hsa-miR-582-5p, hsa-miR-611,
hsa-miR-7851-3p, hsa-miR-3123, hsa-miR-6852-5p, hsa-miR-4684-5p, hsa-miR-1268a, hsa-miR-548ac, hsa-miR-371b-5p, hsa-miR-1468-3p, hsa-miR-6733-5p, hsa-miR-218-1-3p, hsa-miR-3125, hsa-miR-4307, hsa-miR-380-3p, hsa-miR-299-5p, hsa-miR-6853-5p, hsa-miR-6782-5p, hsa-miR-651-3p, hsa-miR-497-5p, hsa-miR-6879-5p, hsa-miR-3121-3p, hsa-miR-142-5p, hsa-miR-1255b-5p, hsa-miR-6871-5p, hsa-miR-3155a, hsa-miR-4647,
hsa-miR-1268b, hsa-miR-4720-3p, hsa-miR-922, hsa-miR-7703, hsa-miR-6739-5p, hsa-miR-647, hsa-miR-4703-5p, hsa-miR-520a-5p, hsa-miR-4257, hsa-miR-3187-5p, hsa-miR-3127-5p, hsa-let-7i-5p, hsa-miR-488-3p, hsa-miR-4742-5p, hsa-miR-4756-5p, hsa-miR-6867-5p, hsa-miR-943, hsa-miR-323a-5p, hsa-miR-323a-3p, hsa-miR-5697, hsa-miR-6514-3p, hsa-miR-6509-3p, hsa-miR-4724-3p, hsa-miR-23b-3p, hsa-miR-4633-5p,
hsa-miR-4750-3p, hsa-miR-6835-5p, hsa-miR-199a-3p, hsa-miR-6870-5p, hsa-miR-7844-5p, hsa-miR-4723-5p, hsa-miR-4295, hsa-miR-539-5p, hsa-miR-708-5p, hsa-miR-4721, hsa-miR-7853-5p, hsa-miR-134-3p, hsa-miR-4308, hsa-miR-558, hsa-miR-3184-3p, hsa-miR-320d, hsa-miR-548d-5p, hsa-miR-5699-5p, hsa-miR-6823-5p, hsa-miR-3189-3p, hsa-miR-3910, hsa-miR-182-5p, hsa-miR-378h, hsa-miR-6890-5p, hsa-miR-6814-5p,
hsa-miR-302e, hsa-miR-99b-5p, hsa-miR-421, hsa-miR-6832-3p, hsa-miR-1911-5p, hsa-miR-4324, hsa-miR-1296-5p, hsa-miR-1915-3p, hsa-miR-372-5p, hsa-miR-1237-5p, hsa-miR-125a-3p, hsa-miR-557, hsa-miR-1231, hsa-miR-125b-5p, hsa-miR-4743-5p, hsa-miR-6754-5p, hsa-miR-574-3p, hsa-miR-30c-2-3p, hsa-miR-548b-3p, hsa-miR-6821-3p, hsa-miR-130b-3p, hsa-miR-1296-3p, hsa-miR-378b, hsa-miR-4472, hsa-let-7b-5p,
hsa-miR-4264, hsa-miR-99b-3p, hsa-miR-345-5p, hsa-miR-548aw, hsa-miR-345-3p, hsa-let-7f-1-3p, hsa-miR-6508-5p, hsa-miR-670-3p, hsa-miR-520a-3p, hsa-miR-4763-3p, hsa-miR-676-5p, hsa-miR-181c-5p, hsa-miR-513c-3p, hsa-miR-1914-5p, hsa-miR-520c-3p, hsa-miR-193b-5p, hsa-miR-3140-3p, hsa-miR-6837-5p, hsa-miR-212-5p, hsa-miR-6872-3p, hsa-miR-6782-3p, hsa-miR-6085, hsa-miR-203a-3p, hsa-miR-4478, hsa-miR-769-5p,
hsa-miR-544a, hsa-miR-516b-3p, hsa-miR-2110, hsa-miR-148a-3p, hsa-miR-606, hsa-miR-409-5p, hsa-miR-8080, hsa-miR-3664-5p, hsa-miR-548av-5p, hsa-miR-450a-1-3p, hsa-miR-23b-5p, hsa-miR-4726-5p, hsa-miR-6838-5p, hsa-miR-224-3p, hsa-miR-4667-3p, hsa-miR-1250-3p, hsa-miR-149-3p, hsa-miR-4309, hsa-miR-6862-5p, hsa-miR-1197, hsa-miR-425-5p, hsa-miR-616-3p, hsa-miR-3136-5p, hsa-miR-5001-3p, hsa-miR-487b-5p,
hsa-miR-204-3p, hsa-miR-188-3p, hsa-miR-1236-3p, hsa-miR-6819-3p, hsa-miR-570-3p, hsa-miR-2355-3p, hsa-miR-335-5p, hsa-miR-4795-5p, hsa-miR-4539, hsa-miR-4276, hsa-miR-4468, hsa-miR-98-5p, hsa-miR-548aq-3p, hsa-miR-6753-5p, hsa-miR-4799-3p, hsa-miR-135a-5p, hsa-miR-5698, hsa-miR-4493, hsa-miR-6747-3p, hsa-miR-374a-5p, hsa-miR-329-3p, hsa-miR-4800-5p, hsa-miR-548ap-5p, hsa-miR-204-5p, hsa-miR-4700-5p,
hsa-miR-1271-3p, hsa-miR-3913-3p, hsa-miR-10b-5p, hsa-miR-3120-5p, hsa-miR-1305, hsa-miR-3650, hsa-miR-1203, hsa-miR-320a-3p, hsa-miR-32-3p, hsa-miR-4757-5p, hsa-miR-23a-5p, hsa-miR-181a-2-3p, hsa-miR-365a-3p, hsa-miR-5580-5p, hsa-miR-7852-3p, hsa-miR-450a-5p, hsa-miR-6800-5p, hsa-miR-30c-5p, hsa-miR-1283, hsa-miR-7150, hsa-miR-5008-5p, hsa-miR-4296, hsa-miR-124-5p, hsa-miR-4326, hsa-miR-4661-3p,
hsa-miR-4443, hsa-miR-3689e, hsa-miR-6730-5p, hsa-miR-561-5p, hsa-miR-4474-5p, hsa-miR-339-5p, hsa-miR-486-3p, hsa-miR-4488, hsa-miR-302c-3p, hsa-miR-6827-3p, hsa-let-7f-2-3p, hsa-miR-6776-5p, hsa-miR-4639-5p, hsa-miR-450b-5p, hsa-miR-761, hsa-miR-519b-3p, hsa-miR-101-3p, hsa-miR-6511b-5p, hsa-miR-4680-5p, hsa-miR-6818-5p, hsa-miR-548g-5p, hsa-miR-4649-3p, hsa-miR-3614-3p, hsa-miR-3689b-3p, hsa-miR-370-3p,
hsa-miR-3140-5p, hsa-miR-548am-3p, hsa-miR-6780a-5p, hsa-miR-548an, hsa-miR-3147, hsa-miR-6124, hsa-miR-5590-3p, hsa-miR-3190-3p, hsa-miR-4318, hsa-miR-4436b-5p, hsa-miR-4646-5p, hsa-miR-548at-3p, hsa-miR-612, hsa-miR-1245b-5p, hsa-miR-507, hsa-miR-5584-5p, hsa-miR-944, hsa-miR-6878-5p, hsa-miR-488-5p, hsa-miR-4640-5p, hsa-miR-3189-5p, hsa-miR-3945, hsa-miR-6501-5p, hsa-miR-519c-3p, hsa-miR-196b-5p,
hsa-miR-320c, hsa-miR-147a, hsa-miR-127-5p, hsa-miR-6760-5p, hsa-miR-873-5p, hsa-miR-4707-5p, hsa-miR-519a-3p, hsa-miR-641, hsa-miR-6746-5p, hsa-miR-548as-5p, hsa-miR-192-3p, hsa-miR-4635, hsa-miR-5006-3p, hsa-miR-7856-5p, hsa-miR-5695, hsa-miR-548al, hsa-miR-580-5p, hsa-miR-1908-5p, hsa-miR-3689f, hsa-miR-4639-3p, hsa-miR-6507-3p, hsa-miR-3170, hsa-miR-454-5p, hsa-miR-4496, hsa-miR-296-5p,
hsa-miR-6512-3p, hsa-miR-548ay-5p, hsa-miR-6858-5p, hsa-miR-5094, hsa-miR-4654, hsa-miR-5701, hsa-miR-6504-3p, hsa-miR-4659b-3p, hsa-miR-512-3p, hsa-miR-6779-3p, hsa-miR-548o-3p, hsa-miR-4319, hsa-miR-6728-5p, hsa-miR-1343-3p, hsa-miR-2682-5p, hsa-miR-4453, hsa-miR-3609, hsa-miR-7704, hsa-miR-3139, hsa-miR-378i, hsa-miR-1229-5p, hsa-miR-500b-5p, hsa-miR-4735-5p, hsa-miR-5787, hsa-miR-4302,
hsa-miR-520f-3p, hsa-miR-26a-5p, hsa-miR-548m, hsa-miR-4744, hsa-miR-1304-3p, hsa-miR-193a-5p, hsa-miR-939-5p, hsa-miR-5196-5p, hsa-miR-6827-5p, hsa-miR-376c-5p, hsa-miR-3915, hsa-miR-4437, hsa-miR-2278, hsa-miR-648, hsa-miR-185-5p, hsa-miR-1276, hsa-miR-4535, hsa-miR-96-5p, hsa-miR-210-3p, hsa-miR-363-5p, hsa-miR-106a-3p, hsa-miR-548l, hsa-miR-6874-5p, hsa-miR-451b, hsa-miR-342-5p,
hsa-miR-6753-3p, hsa-miR-129-5p, hsa-miR-1292-3p, hsa-miR-3671, hsa-let-7a-3p, hsa-miR-3200-5p, hsa-miR-202-3p, hsa-miR-19b-2-5p, hsa-miR-92a-2-5p, hsa-miR-6722-3p, hsa-miR-6817-3p, hsa-miR-1277-5p, hsa-miR-8068, hsa-miR-4664-5p, hsa-miR-4306, hsa-miR-2115-5p, hsa-miR-142-3p, hsa-miR-1206, hsa-miR-3166, hsa-miR-1260b, hsa-miR-383-5p, hsa-miR-326, hsa-miR-4434, hsa-miR-3529-3p, hsa-miR-4283,
hsa-miR-6772-5p, hsa-miR-934, hsa-miR-6506-5p, hsa-miR-8052, hsa-miR-8081, hsa-miR-3672, hsa-miR-373-3p, hsa-miR-548ai, hsa-miR-6825-5p, hsa-miR-4524b-5p, hsa-miR-7152-5p, hsa-miR-514a-3p, hsa-miR-4476, hsa-miR-6722-5p, hsa-miR-4761-3p, hsa-miR-6499-3p, hsa-miR-1249-5p, hsa-miR-4705, hsa-miR-3184-5p, hsa-miR-3148, hsa-miR-1228-3p, hsa-miR-4513, hsa-miR-1908-3p, hsa-miR-2116-3p, hsa-miR-5680,
hsa-miR-3664-3p, hsa-miR-151a-5p, hsa-miR-1267, hsa-miR-548f-3p, hsa-miR-660-3p, hsa-miR-585-3p, hsa-miR-5192, hsa-miR-4481, hsa-miR-600, hsa-miR-8057, hsa-miR-3978, hsa-miR-5587-5p, hsa-miR-6845-3p, hsa-miR-134-5p, hsa-miR-6716-5p, hsa-miR-4708-5p, hsa-miR-652-5p, hsa-miR-8070, hsa-miR-6511a-5p, hsa-miR-24-3p, hsa-miR-3689b-5p, hsa-miR-587, hsa-miR-4455, hsa-miR-4271, hsa-miR-1304-5p,
hsa-miR-4266, hsa-miR-199b-3p, hsa-miR-6860, hsa-miR-483-5p, hsa-miR-676-3p, hsa-miR-3976, hsa-miR-7162-3p, hsa-miR-1307-3p, hsa-miR-629-5p, hsa-miR-423-3p, hsa-miR-6783-3p, hsa-miR-6792-3p, hsa-let-7b-3p, hsa-miR-29b-2-5p, hsa-miR-938, hsa-miR-5088-3p, hsa-miR-499a-3p, hsa-miR-654-5p, hsa-miR-4659a-3p, hsa-miR-549a-3p, hsa-miR-637, hsa-miR-6868-3p, hsa-miR-6847-3p, hsa-miR-518d-5p, hsa-miR-324-5p,
hsa-miR-3065-3p, hsa-miR-4735-3p, hsa-miR-4262, hsa-miR-148a-5p, hsa-miR-607, hsa-miR-5581-5p, hsa-miR-1281, hsa-miR-376b-3p, hsa-miR-4286, hsa-miR-7109-5p, hsa-miR-4291, hsa-miR-6796-5p, hsa-miR-223-3p, hsa-miR-6864-5p, hsa-miR-19b-3p, hsa-miR-1913, hsa-miR-3202, hsa-miR-6856-5p, hsa-miR-8084, hsa-miR-3611, hsa-miR-4691-5p, hsa-miR-4802-5p, hsa-miR-320e, hsa-miR-4282, hsa-miR-19a-3p,
hsa-miR-4738-5p, hsa-miR-19b-1-5p, hsa-miR-548ab, hsa-miR-211-5p, hsa-miR-6720-5p, hsa-miR-642a-5p, hsa-miR-762, hsa-miR-646, hsa-miR-664a-5p, hsa-miR-4269, hsa-miR-95-5p, hsa-miR-4651, hsa-miR-4736, hsa-miR-6755-3p, hsa-miR-1243, hsa-miR-4509, hsa-miR-3692-3p, hsa-miR-892c-3p, hsa-miR-5699-3p, hsa-miR-3074-5p, hsa-miR-381-3p, hsa-miR-6516-5p, hsa-miR-4667-5p, hsa-miR-5571-5p, hsa-miR-3666,
hsa-miR-450b-3p, hsa-miR-181b-3p, hsa-miR-6502-3p, hsa-miR-320b, hsa-miR-7151-3p, hsa-miR-4653-5p, hsa-miR-25-3p, hsa-miR-4769-3p, hsa-miR-7850-5p, hsa-miR-6732-3p, hsa-miR-6134, hsa-miR-6867-3p, hsa-miR-9500, hsa-miR-519a-5p, hsa-let-7d-5p, hsa-miR-6801-5p, hsa-miR-6800-3p, hsa-miR-4525, hsa-miR-196a-3p, hsa-miR-182-3p, hsa-miR-5588-5p, hsa-miR-3612, hsa-miR-7-2-3p, hsa-miR-16-5p, hsa-miR-208a-5p,
hsa-miR-4263, hsa-miR-186-5p, hsa-miR-548ar-5p, hsa-miR-7107-5p, hsa-miR-4650-3p, hsa-miR-3689d, hsa-miR-5001-5p, hsa-miR-6165, hsa-miR-545-3p, hsa-miR-622, hsa-miR-6875-3p, hsa-miR-2355-5p, hsa-miR-6731-5p, hsa-miR-1289, hsa-miR-422a, hsa-miR-6746-3p, hsa-miR-513b-3p, hsa-miR-6088, hsa-miR-3124-3p, hsa-miR-215-3p, hsa-miR-181d-5p, hsa-miR-7154-3p, hsa-miR-378g, hsa-miR-3127-3p, hsa-miR-5694,
hsa-miR-6787-5p, hsa-miR-4657, hsa-miR-197-5p, hsa-miR-6888-3p, hsa-miR-1207-3p, hsa-miR-184, hsa-miR-6816-5p, hsa-miR-200c-5p, hsa-miR-665, hsa-miR-4753-3p, hsa-miR-508-5p, hsa-miR-1256, hsa-miR-6744-3p, hsa-miR-3118, hsa-miR-409-3p, hsa-miR-3924, hsa-miR-1323, hsa-miR-4497, hsa-miR-4632-5p, hsa-miR-6501-3p, hsa-let-7c-5p, hsa-miR-2276-3p, hsa-miR-548d-3p, hsa-miR-301b-3p, hsa-miR-3662,
hsa-miR-500b-3p, hsa-miR-5703, hsa-miR-6809-3p, hsa-miR-208b-5p, hsa-miR-6857-3p, hsa-miR-510-5p, hsa-miR-3942-3p, hsa-miR-1185-1-3p, hsa-miR-33b-5p, hsa-miR-4314, hsa-miR-573, hsa-miR-6854-3p, hsa-miR-4441, hsa-miR-876-3p, hsa-miR-548t-3p, hsa-miR-6756-5p, hsa-miR-6826-3p, hsa-miR-3161, hsa-miR-3681-3p, hsa-miR-145-5p, hsa-miR-101-5p, hsa-miR-548au-3p, hsa-miR-203a-5p, hsa-miR-636, hsa-miR-6838-3p,
hsa-miR-4719, hsa-miR-3198, hsa-miR-103a-3p, hsa-miR-4303, hsa-miR-542-3p, hsa-miR-873-3p, hsa-miR-27b-3p, hsa-miR-518f-5p, hsa-miR-7843-5p, hsa-miR-6733-3p, hsa-miR-4786-5p, hsa-miR-3124-5p, hsa-miR-6891-5p, hsa-miR-1234-3p, hsa-miR-330-5p, hsa-miR-4299, hsa-miR-525-5p, hsa-miR-6751-3p, hsa-miR-7160-5p, hsa-miR-4466, hsa-miR-519c-5p, hsa-miR-4278, hsa-miR-1247-3p, hsa-miR-7154-5p, hsa-miR-520c-5p,
hsa-miR-567, hsa-miR-452-5p, hsa-miR-219a-2-3p, hsa-miR-8485, hsa-miR-652-3p, hsa-miR-548ak, hsa-miR-30e-3p, hsa-miR-2909, hsa-miR-4711-5p, hsa-miR-6734-3p, hsa-miR-3649, hsa-let-7a-5p, hsa-miR-876-5p, hsa-miR-1245a, hsa-miR-4514, hsa-miR-221-5p, hsa-miR-6789-3p, hsa-miR-4659a-5p, hsa-miR-6516-3p, hsa-miR-6847-5p, hsa-miR-4436b-3p, hsa-miR-8063, hsa-miR-202-5p, hsa-miR-466, hsa-miR-30e-5p,
hsa-miR-6793-5p, hsa-miR-6828-5p, hsa-miR-3135a, hsa-miR-522-3p, hsa-miR-3175, hsa-miR-4658, hsa-miR-4483, hsa-miR-7161-5p, hsa-miR-219a-1-3p, hsa-miR-5197-3p, hsa-miR-1343-5p, hsa-miR-6511b-3p, hsa-miR-1180-3p, hsa-miR-6504-5p, hsa-miR-3674, hsa-miR-548ah-5p, hsa-miR-4256, hsa-miR-4767, hsa-miR-625-5p, hsa-miR-3167, hsa-miR-574-5p, hsa-miR-548b-5p, hsa-miR-6769b-5p, hsa-miR-5590-5p, hsa-miR-6771-5p,
hsa-miR-4289, hsa-miR-7112-5p, hsa-miR-148b-3p, hsa-miR-1912-3p, hsa-miR-4755-5p, hsa-miR-610, hsa-miR-7155-5p, hsa-miR-4297, hsa-miR-382-3p, hsa-miR-3128, hsa-miR-5087, hsa-miR-4739, hsa-miR-518e-5p, hsa-miR-2277-3p, hsa-miR-125a-5p, hsa-miR-4526, hsa-miR-548ba, hsa-miR-30d-5p, hsa-miR-6779-5p, hsa-miR-340-3p, hsa-miR-93-5p, hsa-miR-4645-3p, hsa-miR-106b-5p, hsa-miR-8066, hsa-miR-485-5p,
hsa-miR-4751, hsa-miR-6073, hsa-miR-3120-3p, hsa-miR-5088-5p, hsa-miR-550a-3-5p, hsa-miR-6835-3p, hsa-miR-3126-3p, hsa-miR-302b-3p, hsa-miR-6885-3p, hsa-miR-4464, hsa-miR-5195-3p, hsa-miR-7162-5p, hsa-miR-7157-5p, hsa-miR-4796-3p, hsa-miR-8065, hsa-miR-548z, hsa-miR-1285-3p, hsa-miR-4728-5p, hsa-miR-6810-5p, hsa-miR-650, hsa-miR-27a-5p, hsa-miR-6811-5p, hsa-miR-8061, hsa-miR-1264, hsa-miR-5191,
hsa-miR-940, hsa-miR-199a-5p, hsa-miR-3942-5p, hsa-miR-3686, hsa-miR-4803, hsa-miR-4793-3p, hsa-miR-153-3p, hsa-miR-6802-3p, hsa-miR-3152-3p, hsa-miR-6832-5p, hsa-miR-936, hsa-miR-7159-5p, hsa-miR-661, hsa-miR-133a-5p, hsa-miR-1182, hsa-miR-4786-3p, hsa-miR-6072, hsa-miR-520d-5p, hsa-miR-5582-3p, hsa-miR-4696, hsa-miR-205-5p, hsa-miR-548ae-3p, hsa-miR-4770, hsa-miR-548j-3p, hsa-miR-3926,
hsa-miR-4473, hsa-miR-362-3p, hsa-miR-3654, hsa-miR-137-3p, hsa-miR-6833-3p, hsa-miR-520e-3p, hsa-miR-483-3p, hsa-miR-26b-3p, hsa-miR-3925-5p, hsa-miR-495-5p, hsa-miR-1303, hsa-miR-619-5p, hsa-miR-3918, hsa-miR-6813-5p, hsa-miR-6771-3p, hsa-miR-99a-5p, hsa-miR-4716-3p, hsa-miR-513b-5p, hsa-miR-5681a, hsa-miR-1227-3p, hsa-miR-520f-5p, hsa-miR-3194-5p, hsa-miR-505-5p, hsa-miR-4270, hsa-miR-6861-3p,
hsa-miR-9-3p, hsa-miR-4777-5p, hsa-miR-3131, hsa-miR-4695-5p, hsa-miR-6738-5p, hsa-miR-3615, hsa-miR-4755-3p, hsa-miR-185-3p, hsa-miR-4531, hsa-miR-769-3p, hsa-miR-218-5p, hsa-miR-34b-5p, hsa-miR-4648, hsa-miR-296-3p, hsa-miR-216a-5p, hsa-miR-7113-3p, hsa-miR-4640-3p, hsa-miR-3620-5p, hsa-miR-6749-3p, hsa-miR-493-5p, hsa-miR-544b, hsa-miR-376c-3p, hsa-miR-6129, hsa-miR-3199, hsa-miR-5089-3p,
hsa-miR-877-3p, hsa-miR-3179, hsa-miR-3973, hsa-miR-6877-3p, hsa-miR-548w, hsa-miR-6879-3p, hsa-miR-3159, hsa-miR-6736-3p, hsa-miR-1290, hsa-miR-4666a-3p, hsa-miR-3909, hsa-miR-4684-3p, hsa-miR-6514-5p, hsa-miR-505-3p, hsa-miR-6878-3p, hsa-miR-340-5p, hsa-miR-4722-3p, hsa-miR-6794-5p
